Organism: Bos taurus
Source: Gene Ontology annotations
Aspect: molecular function
Evidence codes: IBA biological aspect of ancestor; IEA electronic annotation; ISS sequence or structural similarity

Genes annotated directly (1):
- AMDHD2 (amidohydrolase domain containing 2): enables, IEA; ISS; IBA

GO term: N-acetylglucosamine-6-phosphate deacetylase activity
Catalysis of the reaction: H2O + N-acetyl-D-glucosamine 6-phosphate = acetate + D-glucosamine 6-phosphate.
Identifier: GO:0008448
Parent terms: is a hydrolase activity, acting on carbon-nitrogen (but not peptide) bonds, in linear amides; is a deacetylase activity
